# hereditary diffuse gastric cancer

Organism: Xenopus tropicalis
Source: Alliance of Genome Resources disease annotations
Evidence codes: IEA electronic annotation

A diffuse gastric cancer that is characterized by characterized by the development of diffuse (signet ring cell) gastric cancer at a young age, associated with germline heterozygous mutations of CDH1, MAP3K6 and CTNNA1 genes.

Associated genes (2):
- cdh3 (cadherin 3): implicated via orthology, IEA based on CDH1 (Hsa)
- cdh1 (cadherin 1, type 1): implicated via orthology, IEA based on CDH1 (Hsa)

Identifier: DOID:0080764
Synonyms: CDH1-RELATED DIFFUSE GASTRIC AND LOBULAR BREAST CANCER SYNDROME; DGLBC; DIFFUSE GASTRIC AND LOBULAR BREAST CANCER SYNDROME; familial diffuse gastric cancer; GASTRIC CANCER, FAMILIAL DIFFUSE BREAST CANCER, LOBULAR; HDGC
Parent terms: is a autosomal dominant disease; is a diffuse gastric cancer
